# LINC01392

Organism: Homo sapiens
Source: Enrichr library lncHUB lncRNA Co-Expression
Set type: genes whose expression correlates most with the named gene across public RNA-seq samples
Resource: https://amp.pharm.mssm.edu/lnchub/

Genes (100):
- AK7 (adenylate kinase 7)
- AKAP14 (A-kinase anchoring protein 14)
- ANKRD66 (ankyrin repeat domain 66)
- APOBEC4 (apolipoprotein B mRNA editing enzyme catalytic polypeptide like 4)
- ARMC3 (armadillo repeat containing 3)
- BMP15 (bone morphogenetic protein 15)
- C11orf16 (chromosome 11 open reading frame 16)
- C11orf97 (chromosome 11 open reading frame 97)
- C6orf118 (chromosome 6 open reading frame 118)
- CAPSL (calcyphosine like)
- CATSPERD (catsper channel auxiliary subunit delta)
- CCDC78 (coiled-coil domain containing 78)
- CCNO (cyclin O)
- CDHR4 (cadherin related family member 4)
- CFAP100 (cilia and flagella associated protein 100)
- CFAP107 (cilia and flagella associated protein 107)
- CFAP126 (cilia and flagella associated protein 126)
- CFAP141 (cilia and flagella associated protein 141)
- CFAP144 (cilia and flagella associated protein 144)
- CFAP161 (cilia and flagella associated protein 161)
- CFAP184 (cilia and flagella associated protein 184)
- CFAP206 (cilia and flagella associated protein 206)
- CFAP210 (cilia and flagella associated protein 210)
- CFAP263 (cilia and flagella associated protein 263)
- CFAP276 (cilia and flagella associated protein 276)
- CFAP299 (cilia and flagella associated protein 299)
- CFAP43 (cilia and flagella associated protein 43)
- CFAP45 (cilia and flagella associated protein 45)
- CFAP53 (cilia and flagella associated protein 53)
- CFAP57 (cilia and flagella associated protein 57)
- CFAP65 (cilia and flagella associated protein 65)
- CFAP77 (cilia and flagella associated protein 77)
- CFAP90 (cilia and flagella associated protein 90)
- CFAP97D2 (CFAP97 domain containing 2)
- CFAP99 (cilia and flagella associated protein 99)
- CIBAR2 (CBY1 interacting BAR domain containing 2)
- CIMAP3 (ciliary microtubule associated protein 3)
- CIMIP1 (ciliary microtubule inner protein 1)
- CIMIP6 (ciliary microtubule inner protein 6)
- CLXN (calaxin)
- CNGA4 (cyclic nucleotide gated channel subunit alpha 4)
- CROCC2 (ciliary rootlet coiled-coil, rootletin family member 2)
- DNAAF1 (dynein axonemal assembly factor 1)
- DNAAF3 (dynein axonemal assembly factor 3)
- DNAAF6 (dynein axonemal assembly factor 6)
- DNAAF8 (dynein axonemal assembly factor 8)
- DNAH3 (dynein axonemal heavy chain 3)
- DNAI1 (dynein axonemal intermediate chain 1)
- DNAI2 (dynein axonemal intermediate chain 2)
- DRC1 (dynein regulatory complex subunit 1)
- DRC2 (dynein regulatory complex subunit 2)
- DRC7 (dynein regulatory complex subunit 7)
- DYDC1 (DPY30 domain containing 1)
- DYNLRB2 (dynein light chain roadblock-type 2)
- DYNLT4 (dynein light chain Tctex-type 4)
- EFHB (EF-hand domain family member B)
- ENKUR (enkurin, TRPC channel interacting protein)
- ENO4 (enolase 4)
- FAM216B (family with sequence similarity 216 member B)
- FAM81B (family with sequence similarity 81 member B)
- FANK1 (fibronectin type III and ankyrin repeat domains 1)
- FOXJ1 (forkhead box J1)
- GAS2L2 (growth arrest specific 2 like 2)
- KCNE1 (potassium voltage-gated channel subfamily E regulatory subunit 1)
- LOC102723475 (potassium voltage-gated channel subfamily E regulatory subunit 1B)
- LRRC18 (leucine rich repeat containing 18)
- LRRC23 (leucine rich repeat containing 23)
- LRRC43 (leucine rich repeat containing 43)
- LRRC46 (leucine rich repeat containing 46)
- LRRC71 (leucine rich repeat containing 71)
- LRRC74B (leucine rich repeat containing 74B)
- MAP3K19 (mitogen-activated protein kinase kinase kinase 19)
- MORN5 (MORN repeat containing 5)
- NME9 (NME/NM23 family member 9)
- ODAD1 (outer dynein arm docking complex subunit 1)
- PIERCE1 (piercer of microtubule wall 1)
- PPIL6 (peptidylprolyl isomerase like 6)
- PRSS54 (serine protease 54)
- RIBC1 (RIB43A domain with coiled-coils 1)
- ROPN1L (rhophilin associated tail protein 1 like)
- RSPH1 (radial spoke head component 1)
- RSPH4A (radial spoke head component 4A)
- SAXO2 (stabilizer of axonemal microtubules 2)
- SAXO4 (stabilizer of axonemal microtubules 4)
- SNTN (sentan, cilia apical structure protein)
- SPA17 (sperm autoantigenic protein 17)
- SPAG8 (sperm associated antigen 8)
- SPEF1 (sperm flagellar and cilia associated 1)
- SPMIP6 (sperm microtubule inner protein 6)
- STOML3 (stomatin like 3)
- TEKT1 (tektin 1)
- TEKT2 (tektin 2)
- TEKT4 (tektin 4)
- TMEM231 (transmembrane protein 231)
- TUBA4B (tubulin alpha 4b)
- VWA3A (von Willebrand factor A domain containing 3A)
- WDR38 (WD repeat domain 38)
- ZBBX (zinc finger B-box domain containing)
- ZMYND10 (zinc finger MYND-type containing 10)
- ZNF474 (zinc finger protein 474)
